Synaptic term: postsynaptic process involved in chemical synaptic transmission
Species: Homo sapiens
Database: SynGO
GO term: GO:0099565

Annotated genes (2):
- ANKS1B (ankyrin repeat and sterile alpha motif domain containing 1B): PMID 26085624 (intacttissue, field, wb, knockout)
- EEA1 (early endosome antigen 1): PMID 17113235 (cultneuron, confocal, ip, antibody)
